Organism: Homo sapiens
Source: Rat Genome Database Pathway Ontology annotations
Evidence codes: EXP inferred from experiment

Genes annotated directly: EXP from SMPDB (5):
AARS2, GPT, PC, AARS1, AGXT

Pathway: lactic acidosis pathway
An acidosis caused by alteration in lactic acid metabolism.
Identifier: PW:0002548
Parent terms: is a acidosis pathway
